Organism: Homo sapiens
Source: miEAA, NPInter mature

microRNAs (4):
- hsa-miR-24-2-5p
- hsa-miR-30b-3p
- hsa-miR-361-3p
- hsa-miR-670-3p

microRNA set: MARK4
